Large Intestine-enterocyte Of Epithelium Of Large Intestine
Homo sapiens, Enrichr library Tabula Sapiens

Set type: marker genes of a cell type
Resource: https://tabula-sapiens-portal.ds.czbiohub.org/

Genes (100):
- RPS8 (ribosomal protein S8)
- RPS23 (ribosomal protein S23)
- S100A10 (S100 calcium binding protein A10)
- FAU (FAU ubiquitin like and ribosomal protein S30 fusion)
- RPL29 (ribosomal protein L29)
- LGALS4 (galectin 4)
- JUN (Jun proto-oncogene, AP-1 transcription factor subunit)
- RPL39 (ribosomal protein L39)
- RPL28 (ribosomal protein L28)
- MT-ND3 (mitochondrially encoded NADH dehydrogenase 3)
- ATP5F1E (ATP synthase F1 subunit epsilon)
- FXYD3 (FXYD domain containing ion transport regulator 3)
- RPS27A (ribosomal protein S27a)
- ELF3 (E74 like ETS transcription factor 3)
- PHGR1 (proline, histidine and glycine rich 1)
- RPL35A (ribosomal protein L35a)
- RPL26 (ribosomal protein L26)
- COX4I1 (cytochrome c oxidase subunit 4I1)
- MT-ND5 (mitochondrially encoded NADH dehydrogenase 5)
- RPL3 (ribosomal protein L3)
- CLDN4 (claudin 4)
- LGALS3 (galectin 3)
- RPS2 (ribosomal protein S2)
- KRT19 (keratin 19)
- RPS3A (ribosomal protein S3A)
- EIF1 (eukaryotic translation initiation factor 1)
- RPS27 (ribosomal protein S27)
- COXFA4L3 (cytochrome c oxidase associated subunit FA4L3)
- RPS19 (ribosomal protein S19)
- RPS21 (ribosomal protein S21)
- S100A6 (S100 calcium binding protein A6)
- RPL18A (ribosomal protein L18a)
- MT-CO1 (mitochondrially encoded cytochrome c oxidase I)
- MT-CO3 (mitochondrially encoded cytochrome c oxidase III)
- RPS20 (ribosomal protein S20)
- TPT1 (tumor protein, translationally-controlled 1)
- FOS (Fos proto-oncogene, AP-1 transcription factor subunit)
- RPL41 (ribosomal protein L41)
- MT-ND4L (mitochondrially encoded NADH 4L dehydrogenase)
- MUC12 (mucin 12, cell surface associated)
- EEF1A1 (eukaryotic translation elongation factor 1 alpha 1)
- RPS16 (ribosomal protein S16)
- RPL8 (ribosomal protein L8)
- RPL37 (ribosomal protein L37)
- COX7C (cytochrome c oxidase subunit 7C)
- MT-ND2 (mitochondrially encoded NADH dehydrogenase 2)
- CLDN3 (claudin 3)
- RPS6 (ribosomal protein S6)
- RPS11 (ribosomal protein S11)
- RPL7A (ribosomal protein L7a)
- FABP1 (fatty acid binding protein 1)
- RPS28 (ribosomal protein S28)
- RPS3 (ribosomal protein S3)
- RPLP2 (ribosomal protein lateral stalk subunit P2)
- RPS24 (ribosomal protein S24)
- IER3 (immediate early response 3)
- RPL30 (ribosomal protein L30)
- RPL18 (ribosomal protein L18)
- RPL12 (ribosomal protein L12)
- COX5B (cytochrome c oxidase subunit 5B)
- RPL35 (ribosomal protein L35)
- RPS9 (ribosomal protein S9)
- MT-CO2 (mitochondrially encoded cytochrome c oxidase II)
- TMSB10 (thymosin beta 10)
- RPS18 (ribosomal protein S18)
- PIGR (polymeric immunoglobulin receptor)
- RPS15A (ribosomal protein S15a)
- RPL6 (ribosomal protein L6)
- RPL23A (ribosomal protein L23a)
- SERF2 (small EDRK-rich factor 2)
- MT-ATP8 (mitochondrially encoded ATP synthase 8)
- RPL13A (ribosomal protein L13a)
- RPL21 (ribosomal protein L21)
- RPL14 (ribosomal protein L14)
- ACTG1 (actin gamma 1)
- RPL32 (ribosomal protein L32)
- RPLP1 (ribosomal protein lateral stalk subunit P1)
- FTH1 (ferritin heavy chain 1)
- RPL9 (ribosomal protein L9)
- MT-CYB (mitochondrially encoded cytochrome b)
- TSPAN8 (tetraspanin 8)
- RPL38 (ribosomal protein L38)
- MT-ND1 (mitochondrially encoded NADH dehydrogenase 1)
- RPL19 (ribosomal protein L19)
- PTMA (prothymosin alpha)
- KRT18 (keratin 18)
- MT-ND4 (mitochondrially encoded NADH dehydrogenase 4)
- RPL10A (ribosomal protein L10a)
- RPL11 (ribosomal protein L11)
- RPS15 (ribosomal protein S15)
- RPL27A (ribosomal protein L27a)
- KRT8 (keratin 8)
- EPCAM (epithelial cell adhesion molecule)
- RPS29 (ribosomal protein S29)
- MT-ATP6 (mitochondrially encoded ATP synthase 6)
- RPS14 (ribosomal protein S14)
- RPL34 (ribosomal protein L34)
- TMSB4X (thymosin beta 4 X-linked)
- RPL37A (ribosomal protein L37a)
- RPL36 (ribosomal protein L36)
